Cholangiocyte, Biliary tract
Mus musculus, CellMarker 2.0

Cell Ontology: CL:1000488
Papers: Hedgehog Signaling Demarcates a Niche of Fibrogenic Peribiliary Mesenchymal Cells. Gastroenterology 2020 (PMID 32289375)
Tissue: Biliary tract
Condition: normal

Marker genes (2):
- Epcam (epithelial cell adhesion molecule): experiment (PMID 32289375)
- Krt19 (keratin 19): experiment (PMID 32289375)
